# vitamin transmembrane transport

Organism: Rattus norvegicus
Source: Gene Ontology annotations
Aspect: biological process
Evidence codes: IEA electronic annotation; ISO sequence orthology

The process in which a vitamin is transported across a membrane. A vitamin is one of a number of unrelated organic substances that occur in many foods in small amounts and that are necessary in trace amounts for the normal metabolic functioning of the body.

Genes annotated directly (3):
- Lmbrd1 (LMBR1 domain containing 1): involved in, IEA
- Scarb1 (scavenger receptor class B, member 1): involved in, ISO
- Gc (vitamin D binding protein): involved in, IEA

Further genes annotated to more specific terms (19):
- Abcc5 (ATP binding cassette subfamily C member 5)
- Lrp2 (LDL receptor related protein 2)
- Rbp4 (retinol binding protein 4)
- Selenon (selenoprotein N)
- Slc19a1 (solute carrier family 19 member 1)
- Slc19a2 (solute carrier family 19 member 2)
- Slc19a3 (solute carrier family 19 member 3)
- Slc22a1 (solute carrier family 22 member 1)
- Slc22a2 (solute carrier family 22 member 2)
- Slc23a1 (solute carrier family 23 member 1)
- Slc23a2 (solute carrier family 23 member 2)
- Slc25a19 (solute carrier family 25 member 19)
- Slc25a19l1 (solute carrier family 25 member 19 like 1)
- Slc27a1 (solute carrier family 27 member 1)
- Slc44a4 (solute carrier family 44, member 4)
- Slc46a1 (solute carrier family 46 member 1)
- Slc47a1 (solute carrier family 47 member 1)
- Slc5a6 (solute carrier family 5 member 6)
- Stra6l (STRA6-like)

Identifier: GO:0035461
Synonyms: vitamin membrane transport
Parent terms: is a vitamin transport; is a transmembrane transport
Child terms with annotated genes: L-ascorbic acid transmembrane transport (3); pantothenate transmembrane transport (1); thiamine transmembrane transport (8); vitamin A import into cell (2); folate transmembrane transport (4); biotin import across plasma membrane (2)
